# sterol biosynthetic process

Organism: Drosophila melanogaster
Source: Gene Ontology annotations
Aspect: biological process
Evidence codes: IBA biological aspect of ancestor; IEA electronic annotation; ISS sequence or structural similarity

The chemical reactions and pathways resulting in the formation of sterols, steroids with one or more hydroxyl groups and a hydrocarbon side-chain in the molecule.

Genes annotated directly (6):
- CG1998 (uncharacterized protein): involved in, IBA
- Hmgcr (HMG Coenzyme A reductase): involved in, IBA
- LBR (Lamin B receptor): involved in, IEA
- CG3566 (uncharacterized protein): involved in, ISS
- CG11162 (uncharacterized protein): involved in, IBA
- CG6870 (uncharacterized protein): involved in, ISS

Further genes annotated to more specific terms (15):
- sad (shadow)
- ecd (ecdysoneless)
- phtm (phantom)
- mld (molting defective)
- dib (disembodied)
- spok (spookier)
- Mvk (Mevalonate kinase)
- sro (shroud)
- Cyp6t3 (Cytochrome P450 6t3)
- usp (ultraspiracle)
- Mvd (Mevalonate diphosphate decarboxylase)
- woc (without children)
- spo (spook)
- Marf (Mitochondrial assembly regulatory factor)
- Pmvk (Phosphomevalonate kinase)

Identifier: GO:0016126
Synonyms: sterol anabolism; sterol biosynthesis; sterol formation; sterol synthesis
Parent terms: is a steroid biosynthetic process; is a sterol metabolic process
Child terms with annotated genes: cholesterol biosynthetic process (3); ecdysone biosynthetic process (12)
